# birt-hogg-dube syndrome

Organism: Homo sapiens
Source: Harmonizome dataset DISEASES Text-mining Gene-Disease Association Evidence Scores
Set type: disease
Association: gene-disease associations from automated text-mining of biomedical literature
Measurement: association by text-mining

OMIM mapping confirmed by DO. [SN]. (Human Disease Ontology, DOID_0050676)

Genes (16):
- FLCN (folliculin)
- RAB27B (RAB27B, member RAS oncogene family)
- EIF2AK2 (eukaryotic translation initiation factor 2 alpha kinase 2)
- PLCG2 (phospholipase C gamma 2)
- FNIP2 (folliculin interacting protein 2)
- FNIP1 (folliculin interacting protein 1)
- HTRA2 (HtrA serine peptidase 2)
- CYLD (CYLD lysine 63 deubiquitinase)
- FH (fumarate hydratase)
- IKBKG (inhibitor of nuclear factor kappa B kinase regulatory subunit gamma)
- DIABLO (diablo IAP-binding mitochondrial protein)
- MTOR (mechanistic target of rapamycin kinase)
- CTNNB1 (catenin beta 1)
- CARD17P (caspase recruitment domain family member 17, pseudogene)
- CD34 (CD34 molecule)
- PTEN (phosphatase and tensin homolog)
